# heart conduction disease

Organism: Homo sapiens
Source: Rat Genome Database disease ontology annotations
Further genes annotated only to more specific terms: 309
Evidence codes: IAGP association of genotype and phenotype; ISS sequence or structural similarity

A cardiovascular system disease that involves the heart's electrical conduction system.

Genes annotated directly (5):
- CACNB2 (calcium voltage-gated channel auxiliary subunit beta 2): IAGP from ClinVar
- MYH6 (myosin heavy chain 6): IAGP from ClinVar PMID:25741868
- SCN1B (sodium voltage-gated channel beta subunit 1): IAGP from ClinVar PMID:25741868
- SCN5A (sodium voltage-gated channel alpha subunit 5): IAGP from ClinVar PMID:10532948; IAGP from ClinVar PMID:11748104; IAGP from ClinVar PMID:20025708; 1 more
- SLC6A2 (solute carrier family 6 member 2): ISS from MouseDO

Identifier: DOID:10273
Synonyms: conduction system disorder; heart rhythm disease
Parent terms: is a heart disease
Child terms with annotated genes: Brugada syndrome (48); short QT syndrome (10); atrioventricular block (15); sinoatrial node disease (13); atrial fibrillation (233); catecholaminergic polymorphic ventricular tachycardia (21); atrial standstill 1 (3); atrial standstill 2 (2); progressive familial heart block (4); right bundle branch block (3); Wolff-Parkinson-White syndrome (49)
